# RP11-304L19.5

Organism: Homo sapiens
Source: miEAA, NPInter mature

microRNAs (1):
hsa-miR-106a-3p
